Organism: Rattus norvegicus
Source: Gene Ontology annotations
Aspect: biological process
Evidence codes: IDA direct assay; IEA electronic annotation; IMP mutant phenotype; ISO sequence orthology

Genes annotated directly (6):
- Slc30a1 (solute carrier family 30 member 1): involved in, IMP PMID:16741752
- Slc11a2 (solute carrier family 11 member 2): involved in, ISO
- Slc39a8 (solute carrier family 39 member 8): acts upstream of or within, ISO | involved in, IDA PMID:22898811; IEA; ISO
- Slc11a1 (solute carrier family 11 member 1): involved in, ISO
- Slc39a14 (solute carrier family 39 member 14): involved in, IEA
- Slc39a2 (solute carrier family 39 member 2): involved in, ISO

GO term: cadmium ion transmembrane transport
A process in which a cadmium ion is transported from one side of a membrane to the other by means of some agent such as a transporter or pore.
Identifier: GO:0070574
Synonyms: cadmium ion membrane transport; transmembrane cadmium transport
Parent terms: is a cadmium ion transport; is a monoatomic cation transmembrane transport
